Organism: Homo sapiens
Source: Harmonizome dataset Pathway Commons Protein-Protein Interactions
Set type: interacting protein
Association: protein-protein associations from low-throughput or high-throughput protein-protein interaction data
Measurement: association by data aggregation

Genes (25):
- ADRB2 (adrenoceptor beta 2)
- ARF6 (ARF GTPase 6)
- CALCR (calcitonin receptor)
- CALR (calreticulin)
- CANX (calnexin)
- FLNB (filamin B)
- FN1 (fibronectin 1)
- GNA11 (G protein subunit alpha 11)
- GNA12 (G protein subunit alpha 12)
- GNA13 (G protein subunit alpha 13)
- GNAI1 (G protein subunit alpha i1)
- GNAI2 (G protein subunit alpha i2)
- GNAI3 (G protein subunit alpha i3)
- GNAO1 (G protein subunit alpha o1)
- GNAQ (G protein subunit alpha q)
- HSPA5 (heat shock protein family A (Hsp70) member 5)
- JAK1 (Janus kinase 1)
- JAK2 (Janus kinase 2)
- LHCGR (luteinizing hormone/choriogonadotropin receptor)
- PIK3R1 (phosphoinositide-3-kinase regulatory subunit 1)
- RABAC1 (Rab acceptor 1)
- SCRIB (scribble planar cell polarity protein)
- STAT3 (signal transducer and activator of transcription 3)
- TSHB (thyroid stimulating hormone subunit beta)
- UBC (ubiquitin C)

Set: TSHR
thyroid stimulating hormone receptor. The protein encoded by this gene is a membrane protein and a major controller of thyroid cell metabolism. The encoded protein is a receptor for thyrothropin and thyrostimulin, and its activity is mediated by adenylate cyclase. Defects in this gene are a cause of several types of hyperthyroidism. Three transcript variants encoding different isoforms have been found for this gene. [provided by RefSeq, Dec 2008] (NCBI Entrez Gene Database, 7253)
Link: http://www.ncbi.nlm.nih.gov/gene/7253
